peroxisome biogenesis disorder due to PEX10 defect
Homo sapiens, GenCC gene-disease validity submissions

Identifier: MONDO:0100264

Genes (1):
- PEX10 (peroxisomal biogenesis factor 10): definitive (autosomal recessive, Natera)
